# Triphalangeal thumb polysyndactyly syndrome

Organism: Homo sapiens
Source: Enrichr library Rare Diseases AutoRIF ARCHS4 Predictions
Set type: genes associated with a disease
Resource: https://amp.pharm.mssm.edu/geneshot/

Genes (200):
AC008132.13, AC090958.5, AC108938.5, ACKR5, ADAM11, ADAM6, ADAM7, ADGRB2, ADGRL1, AGAP3, AL450992.6, ANKRD62P1, ANTXRL, APLP1, ARHGAP35, ARHGEF25, ARHGEF4, ASPNAT, ATP1A3, ATXN3L, B4GALNT4, BMS1P7, BRSK1, C16orf82, CA11,
CABP1, CADM3, CALM3, CAMK2A, CARM1, CASKIN1, CATSPERZ, CCDC179, CCDC180, CCDC196, CCDC197, CDIPTOSP, CDK16, CELSR2, CEND1, CFAP99, CHD5, CHRM1, CPLX1, CPLX2, CRTC1, CSPG4P10, CSPG4P11, CST13P, CT62,
CTXN1, CXorf51B, DDN, DIRAS1, DLG4, DNM1, DVL1, ETNK2, FAIM2, FAM163B, FAM236A, FAM238A, FAM238B, FBXL16, FBXL19, FBXO41, FKBP4, GAPDHS, GARIN4, GDI1, GIT1, GRIN1, GS1-259H13.13, GS1-600G8.4, H2BC1,
H3-4, HCN2, HPCA, ITPKA, JPH3, KCNH3, KCNJ4, KCNJ9, KCNQ2, KIF1A, KIF5A, KLC2, LIAT1, LMTK3, LRP3, MAP3K10, MAPK8IP1, MAPK8IP2, MAPRE3, MAZ, MEGF8, MGAT5B, MTSS2, NBPF1, NBPF4,
NBPF5P, NBPF6, NCDN, NCS1, NDRG2, NEURL4, NGEF, NPTXR, NRXN2, NSMF, NYAP1, OFD1P6Y, OR2C3, PACSIN1, PALM, PCSK1N, PCYT2, PDXDC1, PDXP, PDZD4, PHF24, PHYHIP, PINK1, PITPNM3, PNMA8B,
PODXL2, POLDIP2, POM121L9P, PPFIA3, PPP1R2B, PPP2R2C, PRKAR1B, PRKCZ, PRRC2A, RAB3A, RIMS3, RIMS4, RNASE11, RNF208, RP1-172N19.1, RP11-119J18.1, RP11-1221G12.2, RP11-1223D19.1, RP11-123K3.4, RP11-195F19.5, RP11-215A19.2, RP11-250H24.2, RP11-322N21.2, RP11-343C2.9, RP11-402G3.3,
RP11-402G3.5, RP11-402P6.9, RP11-508N22.9, RP5-1187M17.10, RP5-905H7.10, RP5-937E21.8, RUNDC3A, SCAMP1, SCAMP5, SEPTIN5, SLC12A5, SLC17A7, SLC22A17, SLC25A22, SLC25A23, SLC8A2, SMIM10L2A, SMIM10L2B, SNCB, SNPH, SNX18P2, SPEM1, SPTBN2, SPTBN4, SREBF2,
STMN3, STX1B, SULT4A1, SYN1, SYN2, SYP, TMEM247, TMEM59L, TMEM63B, TNPO2, TP53TG3, TPPP, TPTE, TPTE2P2, TRIM17, TRPC5OS, TSSK1B, TUBA3C, TUBA3D, TUBA3E, XX-FW81066F1.2, YWHAG, ZBTB45P1, ZNF358, ZP3RP
